Gene set: TG(24:1(15Z)/20:5(5Z,8Z,11Z,14Z,17Z)/18:3(6Z,9Z,12Z))
Species: Homo sapiens
Database: Harmonizome dataset HMDB Metabolites of Enzymes
Link: http://www.hmdb.ca/metabolites/HMDB52335
Set type: metabolite
Association: protein-metabolite associations by manual literature curation
Measurement: association by literature curation

Genes (34):
- CD36 (CD36 molecule (CD36 blood group))
- APOB (apolipoprotein B)
- LIPA (lipase A, lysosomal acid type)
- SLC27A1 (solute carrier family 27 member 1)
- LIPC (lipase C, hepatic type)
- LIPG (lipase G, endothelial type)
- PNPLA4 (patatin like domain 4, phospholipase and triacylglycerol lipase)
- CPT2 (carnitine palmitoyltransferase 2)
- PNLIP (pancreatic lipase)
- PNLIPRP1 (pancreatic lipase related protein 1)
- MGLL (monoglyceride lipase)
- MOGAT3 (monoacylglycerol O-acyltransferase 3)
- LPL (lipoprotein lipase)
- LIPF (lipase F, gastric type)
- PNPLA3 (patatin like domain 3, 1-acylglycerol-3-phosphate O-acyltransferase)
- CEL (carboxyl ester lipase)
- APOE (apolipoprotein E)
- MOGAT1 (monoacylglycerol O-acyltransferase 1)
- APOA1 (apolipoprotein A1)
- CETP (cholesteryl ester transfer protein)
- APOA5 (apolipoprotein A5)
- PNLIPRP2 (pancreatic lipase related protein 2 (gene/pseudogene))
- PLB1 (phospholipase B1)
- LIPE (lipase E, hormone sensitive type)
- APOC3 (apolipoprotein C3)
- MOGAT2 (monoacylglycerol O-acyltransferase 2)
- CPT1A (carnitine palmitoyltransferase 1A)
- CPT1B (carnitine palmitoyltransferase 1B)
- APOA4 (apolipoprotein A4)
- MTTP (microsomal triglyceride transfer protein)
- P4HB (prolyl 4-hydroxylase subunit beta)
- CES1 (carboxylesterase 1)
- DGAT1 (diacylglycerol O-acyltransferase 1)
- DGAT2 (diacylglycerol O-acyltransferase 2)
